Gene list: golgi membrane
Species: Homo sapiens
Database: Harmonizome dataset GO Cellular Component Annotations 2015
Description: The lipid bilayer surrounding any of the compartments of the Golgi apparatus. (Gene Ontology, GO_0000139)
Link: http://amigo.geneontology.org/amigo/term/GO:0000139
Set type: cellular component

Genes (534):
A4GNT ABCA5 ABCA7 ABCG1 ABO ACBD3 ACER2 ACTR3 AGTRAP AP1B1 AP1G1 AP1M1 AP1M2 AP1S1 AP1S2 AP1S3 AP3D1 APC2 APH1A ARAP1 ARF1 ARF3 ARFGAP1 ARFGAP2 ARFGAP3
ARFGEF1 ARFGEF2 ARFIP1 ARHGAP21 ARHGAP32 ARL1 ARL3 ARRB1 ASAP2 ATF6 ATL1 ATP2C1 ATP2C2 ATP7B B2M B3GALNT1 B3GALNT2 B3GALT1 B3GALT2 B3GALT4 B3GALT5 B3GALT6 B3GAT1 B3GAT2 B3GAT3
B3GNT1 B3GNT2 B3GNT3 B3GNT4 B3GNT5 B3GNT6 B3GNT7 B3GNT8 B3GNT9 B4GALNT3 B4GALNT4 B4GALT1 B4GALT2 B4GALT3 B4GALT4 B4GALT5 B4GALT6 B4GALT7 BCAP31 BET1 BLZF1 BOK BSG C1GALT1 C1GALT1C1
C6orf89 CABP1 CAMK1G CANT1 CAV1 CAV2 CAV3 CBFA2T3 CD1E CD74 CDC42 CDIPT CERS1 CHP1 CHPF CHPF2 CHPT1 CHST1 CHST10 CHST11 CHST12 CHST13 CHST14 CHST15 CHST2
CHST3 CHST5 CHST6 CHST7 CHST8 CHST9 CHSY1 CHSY3 CLCN3 CLCN5 CLN3 CLSTN1 CLSTN2 CLSTN3 CNGA2 CNGA4 CNGB1 CNIH1 COG1 COG2 COG3 COG4 COG5 COG6 COG7
COG8 COP1 COPB1 COPG1 CREB3L4 CSGALNACT1 CSGALNACT2 CSPG5 CUL3 CYP2E1 DBNL DHCR24 DIPK2A DNM2 DOP1B DSE DSEL DYNAP EBAG9 ECE2 EGFR EMP2 ENTPD6 ERC1 ERGIC1
EXT1 EXT2 FAM20B FIG4 FKRP FKTN FNDC3A FURIN FUT1 FUT2 FUT3 FUT4 FUT5 FUT6 FUT7 FUT8 FUT9 FZD5 GABARAP GABARAPL2 GAD2 GAL3ST1 GAL3ST2 GAL3ST3 GAL3ST4
GALNT1 GALNT10 GALNT11 GALNT12 GALNT13 GALNT14 GALNT15 GALNT16 GALNT17 GALNT18 GALNT2 GALNT3 GALNT5 GALNT6 GALNT7 GALNT8 GALNT9 GALNTL6 GASK1B GBA2 GBF1 GBGT1 GBP1 GBP2 GCC1
GCNT1 GCNT2 GCNT3 GCNT4 GCNT7 GIMAP1 GJA1 GLCE GLG1 GLIPR2 GNPNAT1 GNPTAB GNPTG GOLGA1 GOLGA2 GOLGA3 GOLGA4 GOLGA5 GOLGA7B GOLGA8A GOLGA8B GOLGB1 GOLIM4 GOLPH3 GOLPH3L
GOLT1A GOLT1B GOPC GORASP1 GORASP2 GOSR1 GOSR2 GPER1 GPSM1 GRB14 GRM6 GXYLT1 HACE1 HEPACAM2 HLA-DPA1 HLA-DPB1 HLA-DQA2 HLA-DQB1 HLA-DQB2 HLA-DRA HLA-DRB1 HLA-DRB3 HLA-DRB4 HLA-DRB5 HLA-E
HLA-F HLA-G HRAS HS2ST1 HS3ST2 HS3ST3A1 HS3ST3B1 HS3ST4 HS3ST5 HS6ST1 HS6ST2 HYAL2 ICA1 IFT20 IL15RA IL17RD INPP5E IRGM ITM2B KDELR1 KIF13A KLHL12 LARGE2 LEPROT LLGL1
LMAN1 LMAN2 LMAN2L LPCAT1 LPCAT2 LST1 MALL MAN1A1 MAN1A2 MAN1C1 MAN2A1 MAN2A2 MANEA MANEAL MAP4K2 MAPK8IP3 MARCHF4 MARCHF9 MBTPS1 MBTPS2 MGAT1 MGAT2 MGAT3 MGAT4A MGAT4B
MGAT4C MGAT5 MGAT5B MMD2 MMGT1 MOB4 MPHOSPH9 MTOR MYO18A NAA60 NAGPA NCAM1 NCS1 NDFIP1 NDFIP2 NDST1 NDST2 NDST3 NDST4 NMNAT2 NOS3 NOSIP NOTCH1 NOTCH2 NOTCH3
NOTCH4 NRAS NSG1 NSG2 NUMA1 OPTN OSBP PAQR3 PARM1 PDCD10 PDGFA PDGFB PDGFC PDGFD PGAP2 PGAP3 PI4KA PI4KB PIKFYVE PITPNB PITPNM1 PJA2 PKD1 PKMYT1 PLCE1
PLD1 PMEPA1 PNPLA8 POC1B-GALNT4 POFUT3 POFUT4 POMGNT1 PREB PRKCI PROS1 PSEN1 PSEN2 PSENEN PTGES2 PXYLP1 QPCTL RAB11FIP5 RAB12 RAB14 RAB1A RAB1B RAB21 RAB26 RAB2A RAB2B
RAB33B RAB35 RAB36 RAB6A RAB6B RAB8A RAB9A RAC1 RAP1GAP RASGRP1 RASSF9 RFFL RHBDD2 RHBDF1 RHEB RHO RHOU RIC3 RND3 RNF121 RNF13 RNF175 RNF24 ROCK1 RTN3
RXYLT1 SACM1L SAR1B SCAMP3 SCAMP5 SCAP SCARA3 SCFD1 SCOC SEC13 SEC16A SEC16B SEC22B SEC23A SEC23B SEC24A SEC24B SEC24C SEC24D SEC31A SGMS1 SH3GL2 SH3GLB1 SLC16A13 SLC30A6
SLC33A1 SLC35A1 SLC35A2 SLC35A3 SLC35A4 SLC35A5 SLC35B2 SLC35B3 SLC35B4 SLC35C1 SLC35D2 SLC50A1 SLC9A7 SLC9A8 SMPD3 SMPD4 SNAPIN SORT1 SPPL2A SPPL2B SPPL3 SREBF1 SREBF2 SRGN ST3GAL1
ST3GAL2 ST3GAL3 ST3GAL4 ST3GAL5 ST3GAL6 ST6GAL1 ST6GAL2 ST6GALNAC1 ST6GALNAC2 ST6GALNAC3 ST6GALNAC4 ST6GALNAC5 ST6GALNAC6 ST8SIA1 ST8SIA2 ST8SIA3 ST8SIA4 ST8SIA5 ST8SIA6 STEAP4 STK26 STX10 STX12 STX16 STX18
STX5 STX6 SURF4 SVIP SYBU TAPBP TAPBPL TLCD3B TLR3 TLR7 TLR8 TLR9 TMBIM4 TMCO1 TMED10 TMED2 TMED3 TMED9 TMEM115 TMEM130 TMEM132A TMEM165 TMEM167A TMEM167B TMEM59
TMEM59L TMF1 TNFRSF1A TNKS TNKS2 TPST1 TPST2 TPTE2 TRIM23 TRIP11 UGCG UNC50 UNC93B1 USO1 UST UXS1 VAC14 VAMP4 VAPA VAPB VPS45 VTI1A WHAMM WIPI1 WLS
XYLT1 XYLT2 YIF1A YIPF5 YKT6 ZDHHC13 ZDHHC17 ZDHHC21 ZDHHC3
